microRNA set: Chrna7
Species: Mus musculus
Database: miEAA, miRTarBase mature

microRNAs (15):
- mmu-miR-128-3p
- mmu-miR-130a-3p
- mmu-miR-130b-3p
- mmu-miR-148a-3p
- mmu-miR-148b-3p
- mmu-miR-152-3p
- mmu-miR-19a-3p
- mmu-miR-19b-3p
- mmu-miR-301a-3p
- mmu-miR-301b-3p
- mmu-miR-466f-3p
- mmu-miR-466q
- mmu-miR-467f
- mmu-miR-669c-3p
- mmu-miR-672-3p
